Pseudomonas fluorescens: curated Gene Ontology annotations
Source: UniProt-GOA
Evidence codes: EXP inferred from experiment; IDA direct assay; IPI physical interaction; ISS sequence or structural similarity; NAS non-traceable author statement

L-tryptophan catabolic process (biological process, GO:0006569)
- kynB (Kynurenine formamidase): involved in, ISS

amyloid fibril formation (biological process, GO:1990000)
- fapB (Functional amyloid subunit FapB): involved in, IDA PMID:36368411
- fapC (Functional amyloid subunit FapC): involved in, IDA PMID:36368411

negative regulation of amyloid fibril formation (biological process, GO:1905907)
- fapA (Functional amyloid chaperone FapA): involved in, IDA PMID:36368411

nicotinate catabolic process (biological process, GO:1901848)
- nicC (6-hydroxynicotinate 3-monooxygenase): involved in, IDA PMID:10091591

phosphonoacetate metabolic process (biological process, GO:0019636)
- phnA (Phosphonoacetate hydrolase): involved in, IDA PMID:8529644

styrene catabolic process (biological process, GO:0042207)
- styB (NADH-dependent flavin reductase StyB): involved in, IDA PMID:9172343
- styC (Styrene-oxide isomerase): involved in, IDA PMID:9172343
- styA (Styrene monooxygenase StyA): involved in, IDA PMID:9172343
- styD (Phenylacetaldehyde dehydrogenase): involved in, IDA PMID:9172343

(S)-2-haloacid dehalogenase activity (molecular function, GO:0018784)
- dhl VII ((S)-2-haloacid dehalogenase): enables, ISS

2 iron, 2 sulfur cluster binding (molecular function, GO:0051537)
- ndoB (Naphthalene 1,2-dioxygenase system, large oxygenase component): enables, ISS
- ndoA (Naphthalene 1,2-dioxygenase system, ferredoxin component): enables, ISS

4-hydroxybenzoate 3-monooxygenase (NADPH) activity (molecular function, GO:0106356)
- pobA (p-hydroxybenzoate hydroxylase): enables, EXP PMID:7756982; enables, EXP PMID:1459126; enables, EXP PMID:9578477

4-hydroxybenzoate 3-monooxygenase activity (molecular function, GO:0018659)
- pobA: enables, IDA PMID:10493859; enables, IDA PMID:1459126

6-hydroxynicotinate 3-monooxygenase activity (molecular function, GO:0043731)
- nicC: enables, EXP PMID:10091591

FAD binding (molecular function, GO:0071949)
- kmo (Kynurenine 3-monooxygenase): enables, IDA PMID:28604669; enables, IDA PMID:29208702; enables, IDA PMID:26752518
- pobA: enables, IDA PMID:10493859; enables, IDA PMID:1459126

FMN adenylyltransferase activity (molecular function, GO:0003919)
- ribF (Bifunctional riboflavin kinase/FMN adenylyltransferase): enables, ISS

L-tryptophan 2,3-dioxygenase activity (molecular function, GO:0004833)
- kynA (Tryptophan 2,3-dioxygenase): enables, ISS

NAD(P)H oxidase H2O2-forming activity (molecular function, GO:0016174)
- kmo: enables, IDA PMID:28604669; enables, IDA PMID:29429898

arylesterase activity (molecular function, GO:0004064)
- estF (Arylesterase): enables, EXP PMID:9571805; enables, EXP PMID:7704276; enables, EXP PMID:1368608

arylformamidase activity (molecular function, GO:0004061)
- kynB: enables, ISS

aspartate ammonia-lyase activity (molecular function, GO:0008797)
- aspA (Aspartate ammonia-lyase): enables, EXP PMID:6438071

feruloyl-CoA hydratase/lyase activity (molecular function, GO:0050547)
- O69762 (Hydroxycinnamoyl-CoA hydratase-lyase): enables, EXP PMID:10222033; enables, EXP PMID:9461612

flavin adenine dinucleotide binding (molecular function, GO:0050660)
- pobA: enables, IDA PMID:1459126; enables, IDA PMID:10493859

flavin reductase (NADH) activity (molecular function, GO:0036382)
- styB: enables, IDA PMID:9172343

glutathione transferase activity (molecular function, GO:0004364)
- P83001 (Glutathione S-transferase): enables, NAS PMID:11900268

heme binding (molecular function, GO:0020037)
- kynA: enables, ISS

identical protein binding (molecular function, GO:0042802)
- styR (Response regulator protein TodT): enables, IPI with UniProtKB:O30989 PMID:16154086

iron ion binding (molecular function, GO:0005506)
- ndoB: enables, ISS

kynurenine 3-monooxygenase activity (molecular function, GO:0004502)
- kmo: enables, IDA PMID:28604669; enables, IDA PMID:29208702; enables, IDA PMID:29429898

mercury (II) reductase (NADP+) activity (molecular function, GO:0016152)
- merA (Mercuric reductase): enables, ISS

monooxygenase activity (molecular function, GO:0004497)
- nicC: enables, IDA PMID:10091591

naphthalene 1,2-dioxygenase activity (molecular function, GO:0018625)
- ndoB: enables, ISS

oxidoreductase activity, acting on paired donors, with incorporation or reduction of molecular oxygen, reduced flavin or flavoprotein as one donor, and incorporation of one atom of oxygen (molecular function, GO:0016712)
- styA: enables, IDA PMID:9172343

phenylacetaldehyde dehydrogenase (NAD+) activity (molecular function, GO:0008957)
- styD: enables, IDA PMID:9172343

phosphonoacetate hydrolase activity (molecular function, GO:0047400)
- phnA: enables, EXP PMID:8288524; enables, EXP PMID:9300819; enables, IDA PMID:8529644

riboflavin kinase activity (molecular function, GO:0008531)
- ribF: enables, ISS

styrene-oxide isomerase activity (molecular function, GO:0018846)
- styC: enables, IDA PMID:9172343

uroporphyrin-III C-methyltransferase activity (molecular function, GO:0004851)
- cobA (Uroporphyrinogen-III C-methyltransferase): enables, ISS

cell outer membrane (cellular component, GO:0009279)
- fapF (Functional amyloid transporter FapF): located in, EXP PMID:28811582

cytoplasm (cellular component, GO:0005737)
- P83001: located in, NAS PMID:11900268

extracellular region (cellular component, GO:0005576)
- fapB: located in, EXP PMID:23504942; located in, EXP PMID:28811582
- fapE (Functional amyloid subunit FapE): located in, EXP PMID:28811582; located in, EXP PMID:23504942
- fapC: located in, EXP PMID:28811582; located in, EXP PMID:23504942

periplasmic space (cellular component, GO:0042597)
- fapD (Probable functional amyloid protease FapD): located in, EXP PMID:28811582
- merP (Mercuric transport protein periplasmic component): located in, ISS
- fapA: located in, EXP PMID:28811582
- algG (Mannuronan C5-epimerase): located in, ISS

pilus (cellular component, GO:0009289)
- fapB: located in, EXP PMID:23504942
- fapE: located in, EXP PMID:23504942
- fapC: located in, EXP PMID:23504942; located in, EXP PMID:20572935

plasma membrane (cellular component, GO:0005886)
- mscL (Large-conductance mechanosensitive channel): located in, EXP PMID:9632260
